ZNF200 (zinc finger protein 200)
Homo sapiens, ChEA3 tissue library, pancreas

Content: genes co-expressed with the factor in samples of this tissue

Co-expressed genes (300):
GADL1, SLC14A2, PATE4, CFAP92, CAPS2, CYB5R5, TTC34, RP5-1000K24.2, ERVW-1, CDH8, RP11-402K9.1, ANKRD20A19P, KLF8, NTRK3, RP5-1063M23.3, KLRD1, KIAA2012, HLA-L, CCDC125, AC008072.1, DNAH11, RP11-726G1.1, SLC2A5, CECR7, CHP2,
AKR1B15, SUCLG2P4, GALR1, ZNF670-ZNF695, TPH2, AC008132.13, AL023806.1, ZAN, RGR, INO80C, APOL4, C4BPB, FGF13, EPS15P1, ADH4, RP11-169L17.3, C12orf60, IGFL4, OR11A1, CTCFL, DYNAP, SFTPB, RP11-10O17.1, POU2AF1, SHC4,
USP17L2, KCNB1, KIR3DX1, GRIN2B, DNM1P34, SPATA31E2P, RP11-74M13.4, ALG11, DLGAP2, STK33, SLCO1A2, KYNU, ACSM5P1, CYB5R4, KCNV1, ACSM2A, NOBOX, TBC1D29P, DNAAF4, OR7E94P, ABCD1P2, ANKLE1, RP11-12A20.6, HTRA4, ROCK1P1,
NEGR1, DNM1P51, GOLGA8R, CT476828.20, WTIP, AC009299.4, SLC22A25, BX004987.1, RP11-104C4.2, TOGARAM2, LRRTM4, MED9, ZNF470, CPN2, KATNAL2, WDR89, LMAN1L, TEX9, USP17L23, CT476828.21, CT476828.5, TPCN2, CMSS1, ZNF519, ZNF562,
LINC02898, HNRNPA1P54, RP11-432M8.5, MYORG, RP11-395L14.13, MTO1, KLHL33, CYP4A11, LRTM2, PCDHA4, CACNB4, HELB, LINC00680, RILPL2, PATE2, MGAT4C, LECT2, PRDM7, TTC7B, MRPS5, REXO1L1P, SLC27A5, RP11-9J18.1, USP6, OLA1P3,
B4GALNT2, FAM90A2P, HERC2P4, FYB2, OTOG, ZC3H11D, MCF2L2, DMRTC2, LILRB5, ACBD7, ZKSCAN3, SPATA31E1, RP11-307A17.2, ABCA9, SLC7A15P, KHDC1, DUX4L26, CICP11, ZNF646P1, SMAD2, AGBL1, SIRPB1, USP17L15, AZGP1P1, RDH16,
RP11-822E23.6, SHANK1, SHISA9, SMG1P7, RPL3L, CCDC144NL, CCDC27, UTS2B, MTRFR, ZNF788P, COL20A1, RP11-455G16.1, OR9G3P, CFAP69, SPATA31A3, CNGB1, MYO15A, USP17L7, ANTXRL, SLC22A20P, C1QTNF9, KLK3, NOS2P3, PLA2G2F, POLR1HASP,
RP11-124L9.2, ABCA6, NPAP1P4, ACOT11, LPO, CSPG4P12, SLC24A4, C12orf76, MYCLP2, MYO5BP3, SPATA31A7, ABCC11, GLIPR1L2, ZIC4, KRT71, GOLGA2P11, SULT1C5P, MPP4, TCP10L3, PCSK5, SPMIP8, RP11-452D2.2, CASP10, TMC2, SIGLEC8,
AC105342.1, SPATA31B1P, CHAT, MOXD2P, GOLGA6L22, BCRP3, USP17L9P, ARHGAP28, FPGT-TNNI3K, BCRP2, MTCO1P1, RP11-69H7.2, DUX4L34, CH507-254M2.6, SPATA31D5P, ACSBG1, DUX4L17, TTC24, CYP2E1, LTO1, RP11-775L16.1, EFCAB12, SLC6A10P, RP11-536C10.21, RP11-24M17.5,
FAM169BP, REXO1L6P, SRRM4, FP325317.1, DNAJB8, LPA, RYR3, PPP1R26P2, SPATA31D2P, TBC1D3P5, C2CD3, CLN5, ABCA13, WDPCP, PPIP5K2, POTEC, AC005034.2, SYNPO2L, PABPC1P8, KNCN, ST8SIA5, CHRNA7, GTF2IP7, MTND2P20, TUBB8,
RIMBP3, FAM182B, RP11-554D14.1, OR14C36, FERRY3, GTF2IP13, KCNT1, CLUHP11, GOLGA8F, DUX4, KCNE1, KLK2, RP11-114H7.2, RP11-232A1.2, SPATA31D1, CA5A, PLA2G4D, MYO18B, MYH13, PLEKHD1, RPL23AP82, ZNF445, GRM6, FOXD4L5, FER1L5,
CKBP1, DDHD1, CLEC18A, L2HGDH, CICP8, MS4A6A, AMDHD1, RNFT2, KRT42P, CICP13, CYP4A22, C16orf78, FAM221A, PARP15, GSTM2, RARRES2P7, AQP7, RP3-359N14.1, RP11-794P6.2, RP11-548K12.5, RP13-580B18.2, KIN, CYP4F8, ACSM2B, KCNN2
